Organism: Mus musculus
Source: Alliance of Genome Resources curated wild-type expression
Aspect: anatomical structure

Genes expressed here (26):
- Hcn1 (hyperpolarization activated cyclic nucleotide gated potassium channel 1): (TS27, immunohistochemistry) PMID:25761792
- Prmt8 (protein arginine N-methyltransferase 8): (TS28, immunohistochemistry) PMID:19576965
- Cdh24 (cadherin-like 24): (TS27, RNA in situ) PMID:22102170; (TS28, RNA in situ) PMID:22102170
- Crbn (cereblon): (TS28, immunohistochemistry) PMID:20131966
- Cadps (Ca2+-dependent secretion activator): (TS28, immunohistochemistry) PMID:16506193
- Cdh10 (cadherin 10): (TS28, RNA in situ) PMID:22102170; (TS27, RNA in situ) PMID:22102170
- Hcn4 (hyperpolarization-activated, cyclic nucleotide-gated K+ 4): (TS27, immunohistochemistry) PMID:25761792; (TS28, immunohistochemistry) PMID:25761792
- Map2 (microtubule-associated protein 2): (TS28, immunohistochemistry) PMID:19576965
- Hcn2 (hyperpolarization-activated, cyclic nucleotide-gated K+ 2): (TS27, immunohistochemistry) PMID:25761792
- Cdh20 (cadherin 20): (TS28, RNA in situ) PMID:22102170; (TS27, RNA in situ) PMID:22102170
- Epha5 (Eph receptor A5): (TS28, knock-in reporter) PMID:19326470
- Cdh22 (cadherin 22): (TS28, RNA in situ) PMID:22102170
- Cadps2 (Ca2+-dependent activator protein for secretion 2): (TS28, immunohistochemistry) PMID:16506193
- Cdh18 (cadherin 18): (TS28, RNA in situ) PMID:22102170; (TS27, RNA in situ) PMID:22102170
- Septin1 (septin 1): (TS28, immunohistochemistry) PMID:32146512
- Cdh9 (cadherin 9): (TS27, RNA in situ) PMID:22102170; (TS28, RNA in situ) PMID:22102170
- Cdh8 (cadherin 8): (TS27, RNA in situ) PMID:22102170; (TS28, RNA in situ) PMID:22102170
- Cdh7 (cadherin 7, type 2): (TS28, RNA in situ) PMID:22102170; (TS27, RNA in situ) PMID:22102170
- Cdh11 (cadherin 11): (TS28, RNA in situ) PMID:22102170; (TS27, RNA in situ) PMID:22102170
- Cdh19 (cadherin 19, type 2): (TS28, RNA in situ) PMID:22102170; (TS27, RNA in situ) PMID:22102170
- Cdh12 (cadherin 12): (TS28, RNA in situ) PMID:22102170
- Cntn5 (contactin 5): (TS28, immunohistochemistry) PMID:28346043
- Trmt1l (tRNA methyltransferase 1 like): (TS28, knock-in reporter) PMID:17198746
- Lpar4 (lysophosphatidic acid receptor 4): (TS27, immunohistochemistry) PMID:41411209; (TS28, immunohistochemistry) PMID:41411209
- Cdh6 (cadherin 6): (TS28, RNA in situ) PMID:22102170
- 2510002D24Rik (RIKEN cDNA 2510002D24 gene): (TS28, immunohistochemistry) PMID:29571919

Structure: hippocampus stratum lucidum
Identifier: EMAPA:35411
Parent terms: is a hippocampus layer
